GO term: cell-cell signaling
Species: Gallus gallus
Database: Gene Ontology annotations
Description: Any process that mediates the transfer of information from one cell to another. This process includes signal transduction in the receiving cell and, where applicable, release of a ligand and any processes that actively facilitate its transport and presentation to the receiving cell. Examples include signaling via soluble ligands, via cell adhesion molecules and via gap junctions.
Identifier: GO:0007267
Synonyms: cell-cell signalling
Parent terms: is a cell communication; is a signaling
Child terms with annotated genes: endodermal-mesodermal cell signaling (1); gamma-aminobutyric acid signaling pathway (17); cerebellar Purkinje cell-granule cell precursor cell signaling (1); signal release (74); autocrine signaling (1); paracrine signaling (2); cell-cell signaling involved in cell fate commitment (2); epithelial-mesenchymal cell signaling (1); c-di-GMP signaling (2); Purkinje myocyte to ventricular cardiac muscle cell signaling (1); synaptic signaling (209); glial cell-neuron signaling (2)
Aspect: biological process
Evidence codes: IBA biological aspect of ancestor; IEA electronic annotation; ISS sequence or structural similarity

Genes annotated directly (4):
- GJA1 (gap junction protein alpha 1): involved in, IEA; IBA
- POMC (proopiomelanocortin): involved in, IBA; IEA
- TBX5 (T-box 5): involved in, IEA; ISS
- LHX1 (LIM homeobox 1): involved in, ISS

Genes annotated directly: involved in, IEA (10):
- PKP2 (plakophilin 2)
- EREG (epiregulin)
- GPNMB (glycoprotein nmb)
- FZD1 (frizzled class receptor 1)
- SHH (sonic hedgehog)
- DHH (desert hedgehog)
- THY1 (Thy-1 cell surface antigen)
- WNT2 (Wnt family member 2)
- STAB1 (stabilin 1)
- IHH (indian hedgehog)

Genes annotated directly: involved in, IBA (24):
A0A8V0XSJ3 A0A8V0YZ36 A0A8V0Z6Z5 ADRA1B ADRA1D FGFBP1 FGFBP2 GJA10 GJA3 GJA4 GJA5 GJA8 GJA9 GJB2 GJB5 GJB6 GJC2 GJC3 GJD4 LOC107049146 LOC428702 PANX1 PANX2 PANX3

Further genes annotated to more specific terms (258):
A0A8V0X654, A0A8V0Y343, A0A8V0Y409, A0A8V0YJG8, A0A8V0ZX27, A0A8V1AB59, ABCA1, ADAM17, ADAM8, ADCYAP1, ADORA2A, AGRN, APBA1, APBA2, APBA3, BEGAIN, BEST1, BMP2, C1QL1, C1QL2, C1QL3, C1QTNF3, CACNA1E, CACNB2, CACNB4,
CADM1, CADPS, CADPS2, CALB2, CBLN1, CBLN2, CBLN3, CD34, CEP89, CGAS, CHAT, CHRM2, CHRM3, CHRM4, CHRM5, CHRNA1, CHRNA10, CHRNA2, CHRNA3, CHRNA4, CHRNA5, CHRNA6, CHRNA7, CHRNA8, CHRNA9,
CHRNB1, CHRNB2, CHRNB3, CHRNB4, CHRND, CHRNG, CNIH2, CNR2, CPLX1, CPLX2, CPLX3, CPLX4, CRHBP, CTNNB1, DAGLA, DLG1, DLG2, DLG3, DLL1, DOC2B, DRD1, DRD2, DRD3, DRD4, EDN3,
EDNRB, EEA1, ELFN1, ELFN2, EXOC3L1, EXOC4, FAM129B, FAM3B, FCHSD1, FCHSD2, FFAR4, FGF22, FGF8, FSHB, FSHR, FZD4, GABBR2, GABRA1, GABRA2, GABRA3, GABRA4, GABRA5, GABRA6, GABRB2, GABRB3,
GABRD, GABRE, GABRG1, GABRG2, GABRG3, GABRP, GABRQ, GABRR1, GABRR2, GABRR3, GLRA1, GLRA2, GLRA3, GLRB, GNAI2, GNRH1, GPIHBP1, GPR156, GRIA1, GRIA2, GRIA4, GRID2, GRIK1, GRIK3, GRIK4,
GRIN1, GRIN2A, GRIN2B, GRIN2C, GRIN3A, GRIN3B, GRM1, GRM7, GUCY1A3, HAPLN4, HNF1A, HNF1B, HRH1, HRH3, HRH4, HTR1B, HTR1D, HTR1E, HTR1F, HTR4, HTR5A, HTR6, HTR7L, IGSF11, IL1RAP,
INHBA, INSYN1, INSYN2A, ITPR1, KBP, KCNQ1, KPNA1, LIN7C, LOC101747868, LOC107050760, LOC415414, LOC422929, LOC427545, LOC428525, LOC428967, LOC769223, LRRK2, LYPD1, LYPD2, MAFA, NAPB, NOS1, NOS2, NOTCH1, NPPC,
NPR2, NPY, NR3C1, NTRK2, OPRL1, OTOF, P2RX1, P2RX2, P2RX3, P2RX4, P2RX5, P2RX6, P2RX7, PARK7, PDLIM4, PDZD11, PIBPPDD4L, PLAT, PLCB1, PLCL1, PLCL2, PMCH, PNOC, PRKCB, PRR7,
PTPRD, PTPRN, PTPRS, PVALB, RAB11FIP2, RAB3A, RAB3GAP2, RAPSN, RIC3, RIMS1, RIMS2, RIMS3, RIMS4, RPH3A, RPH3AL, RYR2, SELENOT, SLC17A8, SLC18A2, SLC18A3, SLC30A8, SLC5A7, SLC6A2, SNAP25, SNAP29,
SNCB, SNCG, SNX19, SPG11, STX11, STX19, STX1A, STXBP1, SV2A, SV2B, SV2C, SYK, SYN2, SYN3, SYT1, SYT10, SYT11, SYT13, SYT4, SYT6, SYT7, SYT8, SYT9, TBX3, TGFB1,
TH, THL, TM2D3, UNC13A, VIP, VPS54, WLS, WNK4
